macrolide binding
Saccharomyces cerevisiae S288C, Gene Ontology annotations

Binding to a macrolide, any of a large group of structurally related antibiotics produced by Streptomyces species.

Identifier: GO:0005527
Parent terms: is a binding
Child terms with annotated genes: FK506 binding (1)
Aspect: molecular function
Evidence codes: IDA direct assay; IEA electronic annotation

Genes annotated directly (3):
- FPR4 (peptidylprolyl isomerase FPR4): enables, IDA PMID:9371805; IEA
- FPR1 (peptidylprolyl isomerase FPR1): enables, IDA PMID:8325502
- FPR3 (peptidylprolyl isomerase FPR3): enables, IDA PMID:7925954; IEA

Further genes annotated to more specific terms (1):
FPR2
